Organism: Homo sapiens
Source: ChEA3, literature ChIP-seq library
Content: genes bound by the factor in one published ChIP-seq study

Putative targets (37):
- MIR371A (microRNA 371a)
- CNOT3 (CCR4-NOT transcription complex subunit 3)
- SHBG (sex hormone binding globulin)
- P2RY11 (purinergic receptor P2Y11)
- HCCAT5 (hepatocellular carcinoma associated transcript 5)
- KDM6B (lysine demethylase 6B)
- ARHGEF15 (Rho guanine nucleotide exchange factor 15)
- TCF3 (transcription factor 3)
- CHD3 (chromodomain helicase DNA binding protein 3)
- HAS3 (hyaluronan synthase 3)
- CDH13 (cadherin 13)
- VEZF1 (vascular endothelial zinc finger 1)
- EPS15L1 (epidermal growth factor receptor pathway substrate 15 like 1)
- CEACAM21 (CEA cell adhesion molecule 21)
- ARGFXP2 (arginine-fifty homeobox pseudogene 2)
- WNT3 (Wnt family member 3)
- FOXF1 (forkhead box F1)
- TRIM16 (tripartite motif containing 16)
- HES7 (hes family bHLH transcription factor 7)
- NOG (noggin)
- DHRS7B (dehydrogenase/reductase 7B)
- CMTM4 (CKLF like MARVEL transmembrane domain containing 4)
- LYZL6 (lysozyme like 6)
- TBX21 (T-box transcription factor 21)
- ZMYND15 (zinc finger MYND-type containing 15)
- MEGF8 (multiple EGF like domains 8)
- TANGO6 (transport and golgi organization 6 homolog)
- RAB27B (RAB27B, member RAS oncogene family)
- RALBP1 (ralA binding protein 1)
- PPP4R1 (protein phosphatase 4 regulatory subunit 1)
- ARRDC2 (arrestin domain containing 2)
- FLCN (folliculin)
- PSMD7 (proteasome 26S subunit, non-ATPase 7)
- SLC39A11 (solute carrier family 39 member 11)
- TNK1 (tyrosine kinase non receptor 1)
- TOX3 (TOX high mobility group box family member 3)
- CCL2 (C-C motif chemokine ligand 2)

Experiment (factor, PMID, method, cell type, species): STAT6 21828071 CHIPSEQ BEAS2B HUMAN
